Disease: psychotic disorder
Species: Xenopus tropicalis
Database: Alliance of Genome Resources disease annotations
Description: A cognitive disorder that involves abnormal thinking and perceptions resulting in a disconnection with reality.
Identifier: DOID:2468
Synonyms: brief reactive psychoses; brief reactive psychosis; psychoses; psychosis; psychotic disorders
Parent terms: is a cognitive disorder; is a Schizophrenia Spectrum and Other Psychotic Disorders
Child terms with annotated genes: X-linked intellectual disability-psychosis-macroorchidism syndrome (1); schizoaffective disorder (1); schizophrenia (194); substance-induced psychosis (88)
Evidence codes: IEA electronic annotation

Associated genes (6):
- gdi1 (GDP dissociation inhibitor 1): implicated via orthology, IEA based on GDI1 (Hsa)
- nrg1 (neuregulin 1): implicated via orthology, IEA based on NRG1 (Hsa)
- tph2 (tryptophan hydroxylase 2): implicated via orthology, IEA based on TPH2 (Hsa)
- col21a1 (collagen, type XXI, alpha 1): implicated via orthology, IEA based on COL21A1 (Hsa)
- mt3 (metallothionein-like): marker via orthology, IEA based on MT3 (Hsa)
- LOC100488960 (metallothionein): marker via orthology, IEA based on MT2A (Hsa), MT3 (Hsa)

Further genes annotated to more specific terms (266):
ace ache actr3 agtr1 akt1 ank3 ankk1 apoa4 app arhgap18 arhgef10 arpc1a arpc1b arrb2 ash2l astn1 atf2 atn1 atp5f1c avp avpr1a b3gat2 bace1 bax bche
bcl11a bcl2 bdnf becn1 bloc1s1 brd1 c3 c5 cabp1 cacna1i casp3.2 chrm2 chrna7 chst3 cldn5 cnnm2 cnp cnr1 cntnap2 comt comt.2 cplx2 creb1 crhr1.2 csmd1
csmd3 csnk2a1 ctnnd2 ctsc cyfip1 dao dio3 dnmt1 drd2 drd4 dtnbp1 egf egfr ehmt2 elfn1 elk1 erbb4 fez1 fgf1 foxo4 foxp1 foxp2 frmpd4 furin fyn
fzd3 gabrb3 gabrg2 gad1 gad2 gdnf gigyf2 got2 gria1 gria4 grik1 grin1 grin2a grin2b grin2d grm2 grm5 gsk3b gstm1 haao hdac2 hdac4 hivep2 hmgb1 hmox1
hnmt hps4 hsd11b2 hsp70 hspa1b hspa1l htr1a htr2a htr2c igf1 igf1r il10 il1b il6 ireb2 itga8 kcnn3 kdm1a kdm5c kif3b kif5c kmo l1cam LOC100135405 LOC100485927
LOC100491968 LOC100492134 LOC100492966 LOC100494223 LOC100494295 LOC100497196 LOC100497762 LOC100497914 LOC101730424 LOC101730557 LOC101734099 LOC101734993 LOC105946938 LOC108646250 lrp8 lrrtm1 magi2 man2a2 map2 map2k7 map6 mapk1 mat2a mbd2 mbnl1
mbp mdk mecp2 med15 mthfr mtor mtr ncam1 ncdn ncstn ndel1 ngf nlgn2 nos1 notch4 nr3c1 nr3c2 nr4a2 nrg3 nrxn1 ntrk1 ntrk2 ntsr1 opa1 oprk1
oprl1 oprm1 pafah1b1 paics paics.2 pak1 pax6 pcsk4 pde4a pde4d pdgfrb pdyn per2 pik3cb plcb1 pllp pnoc pomc ppara ppm1g ppp1r1b ppp1r9b ppp3ca ppp3cb ppp3cc
ppp3r1 prl prl.2 prodh psmb1 psmc6 pten ptgs2 rasgrf1 rbm12 reln rhoa.2 rhoc rims1 rims2 rims3 rims4 rps6ka1 rtn4r sbno1 setd1a setd7 setdb1 shank3 shmt2
slc13a2 slc13a5 slc18a1 slc18a1.3 slc18a1.4 slc18a1.5 slc18a1.7 slc18a1.8 slc1a1 slc1a2 slc25a12 slc25a27 slc6a1 slc6a3 slc6a4 snap25 snca sp4 srgap3 srr syn2 syngap1 taar1 tamalin tap1
tbp tcf4 tlr2 tmcc1 tmcc2 tmcc3 tnf tnfrsf11b trpv3 ube3a ufd1 vwf ywhaz zic2 znf521 znf804a
